microRNA set: GO0051219 phosphoprotein binding
Species: Rattus norvegicus
Database: miEAA, miRWalk GO mature

microRNAs (3):
rno-miR-29a-3p, rno-miR-29c-3p, rno-miR-29b-3p
